GO term: phosphoethanolamine phosphatase activity
Species: Bos taurus
Database: Gene Ontology annotations
Description: Catalysis of the reaction: phosphoethanolamine + H2O = ethanolamine + phosphate.
Identifier: GO:0052732
Parent terms: is a phosphatase activity
Aspect: molecular function
Evidence codes: IBA biological aspect of ancestor; IEA electronic annotation; ISS sequence or structural similarity

Genes annotated directly (2):
- ALPL (alkaline phosphatase, biomineralization associated): enables, ISS; IEA
- PHOSPHO1 (phosphoethanolamine/phosphocholine phosphatase 1): enables, IBA; IEA
